GO term: microtubule-based transport
Species: Canis lupus familiaris
Database: Gene Ontology annotations
Description: A microtubule-based process that results in the transport of organelles, other microtubules, or other cellular components. Examples include motor-driven movement along microtubules and movement driven by polymerization or depolymerization of microtubules.
Identifier: GO:0099111
Parent terms: is a transport
Child terms with annotated genes: epithelial cilium movement involved in extracellular fluid movement (12); transport along microtubule (113); microtubule-based protein transport (4)
Aspect: biological process
Evidence codes: IEA electronic annotation; ISS sequence or structural similarity

Genes annotated directly (2):
- GJA1 (gap junction protein alpha 1): involved in, ISS
- HTT (huntingtin): involved in, IEA

Further genes annotated to more specific terms (123):
A0A8I3NQY1 A0A8I3NTK6 A0A8I3P4P5 A0A8I3S0P8 ACTR10 ACTR1A ACTR1B ADCY10 AP3B1 AP3B2 AP3D1 AP3M1 AP3M2 AP3S1 AP3S2 ARHGAP21 ARL8A ARL8B ARMC10 ARMCX1 ARMCX2 ARMCX3 ARMCX6 ATG5 BICD1
BICDL1 BICDL2 BLOC1S1 BLOC1S2 BLOC1S3 BLOC1S4 BORCS5 CAMSAP3 CCDC39 CCDC40 CEP131 CILK1 CLIP3 CLN3 COPG1 COPG2 DNAAF11 DNAAF19 DNAAF2 DNAAF4 DTNBP1 DYNC1H1 DYNC1I1 DYNC1I2 DYNC2I1
DYNC2I2 DYNC2LI1 DYNLL1 DYNLT2B FYCO1 GRK2 HAP1 HDAC6 HIF1A HSBP1 HSPB1 IFT122 IFT140 IFT172 IFT25 IFT27 IFT43 IFT46 IFT52 IFT54 IFT56 IFT57 IFT74 IFT81 IFT88
KIF16B KIF17 KIF1A KIF1B KIF3A KIF3B KIF5B KIFAP3 KIFBP LCA5 LCA5L LOC102153289 LOC119868745 LOC119869086 MAK MGARP MREG NDE1 NDEL1 NEFL ODAD4 OFD1 PCM1 PEX14 PURA
RAB17 RAB1A RPGR SPAG17 SPAG6 SPG11 SSX2IP STAU1 STAU2 SUN1 SUN2 SYBU TMEM108 TMEM201 TMEM230 TRAK1 TRAK2 TRIM46 TTC21A TTC21B TTC30A WDR19 WDR35
